Organism: Homo sapiens
Source: Enrichr library Rummagene kinases
Set type: gene sets mined from supplementary tables of open-access papers
Resource: https://rummagene.com/

Genes (775):
EI24, HNRNPD, PPP1CA, CCDC86, NDUFB1, SEC13, SAE1, TMPO, RAN, SRSF5, ARF4, GAPDH, COMMD4, PSMB5, ESD, MAGED1, SNRNP40, HNRNPA3, MARCKSL1, NHP2, BRK1, PES1, TMEM106C, FTH1, RAC1,
CYC1, STIP1, TPTEP2-CSNK1E, MTHFD1, DYNLL1, LAMTOR4, HINT1, AP2M1, EIF4B, PSME3, ATP5MC1, MZT2A, UBE2M, MRPS26, SNRNP70, GART, PSMD2, ST13P5, NDUFA11, MCM5, MCM2, TIMM8B, MRPL21, PSMG1, BOLA3,
RBM14, MATR3, ATP5ME, UBA1, DHFR2, UQCRC2, ATP5MGL, LSM3, UBE2C, HNRNPH2, PARP1, FABP5, NONO, RPL34, MRFAP1L1, SFXN1, EIF3B, DNAJC8, TMEM183BP, C1QBP, EIF5A, PFDN2, PPA1, PAICS, UQCRHL,
ECHS1, ATIC, RPS12, PHGDH, PGAM1, TPM3, RBM14-RBM4, SMARCB1, SRP14, UQCRFS1P1, OST4, TRIR, BEX3, DDT, CSE1L, TRAP1, MCM7, NDUFS5, RPSA2, GNL3, PPIA, CALM2, HNRNPA1, BUB3, COPS3,
COX7A2L, SRP9, RPS13, HMGN2, SEC61B, SNRPC, RHOA, PA2G4, POLR2G, MLF2, PSMC3, UBAP2L, NUTF2, ETFA, GRHPR, EIF4G1, PLS3, SNRPD1, PEBP1, EIF3CL, EIF3G, TMEM14B, DRG1, RPS20, SUMO3,
HPRT1, PSMC5, FKBP4, ATP5MG, RPL19, SLC16A1, ECI2, PDCD5, POLR1D, HNRNPH1, RBX1, RPL38, PSMB1, HEY1, COX6A1, TMEM14DP, STOML2, CKS1B, RPL39, CD63, RRM2, HNRNPAB, PDIA6, NOLC1, HNRNPCL2,
ROMO1, KRTCAP2, HSPD1, SRSF7, POLD2, RPL11, TRAPPC1, GNG5, EIF3K, RPL3, ACAT2, IRAK1, RPS16, NDUFA3, MRPS24, NDUFB7, NDUFB11, SHMT2, ATP6V0C, FARSA, HIGD2B, HM13, PPP1CC, PSMD3, MIF,
MRPS2, CDC123, ATP1B3, NOL7, LSM7, XRCC6, YBX1, NUCKS1, SFPQ, RPL37A, UCHL1, STRAP, RPL9, MAT2A, UQCRFS1, ATP5PF, ATP5PD, NOP10, G3BP1, PCMT1, RPL12, RPS23, RPS18, LAPTM4B, IRS4,
COX8A, BUD23, RPS26, YWHAQ, RPS19, PSMD8, HNRNPA1L2, RPL5, U2AF2, RANBP1, CALM3, LBR, RPL27, DDTL, NAA10, PFN1, RPL13, HSP90B2P, SEC61A1, HIGD2A, RPL7L1, GLA, FABP5P3, UBA2, GSTP1,
EEF1D, ZWINT, TRMT112, RACK1, DCTPP1, SSR2, NUCLEOLIN, GOT2, TOMM22, RPS15, NDUFS6, MTPN, AK2, GDI2, ILF3, SIVA1, RPN2, RPS27, MRPL27, RTCB, SRSF6, CCNI, NDUFB8, EIF3H, FAM162A,
EIF3F, FBL, RPL36AL, EPRS1, COX5A, GAL, ANP32A, ATP5F1E, HMGN3, BLOC1S5, GRPEL1, SNRPG, PSMD6, YWHAB, MDH2, RPS8, ARPC3, MCM4, DHX9, TMEM183A, OAZ1, H1-10, TUBA1C, VDAC2, RPS3A,
SF3B5, TUBA1A, MRPS34, PHB2, SET, UQCR10, UBA52, GTF3C6, EIF4G2, RPSA, RANGAP1, ANP32B, YBX3, EIF5AL1, PSMB6, KPNB1, AURKAIP1, SUMO2, GNG5B, CCDC124, UBB, RPL31, MZT2B, ID2, MRPL20,
BTF3, SSB, GPX1, TBCA, PEDS1-UBE2V1, RPL23A, LMNB1, PSAT1, HNRNPL, RPL18A, P4HB, EIF4H, COX4I1, CLIC1, PSMC1, SRM, CCT7, PSMG3, SNRPF, ALDOA, H2AZ1, MRPL23, HSPA8, COX7A2, RPS29,
NME4, SSR4, ATOX1, FAM89B, LRRC59, HNRNPF, COA4, POLR2L, TOMM7, GLUL, PRDX6, PSMA3, PRPS1, RPL37AP8, CCT2, DDX3X, ACTG1, EIF4EBP1, CD81, EIF3E, PRPF8, RPS7, ATP5F1EP2, PFDN5, ALYREF,
CCNB1, MRPL12, DHX15, PSMA4, EEF1B2, CFL1, STARD7, DMKN, HDAC1, MRPS15, AAMP, RPS28, SF3B1, PSMB7, HDLBP, PSMD4, TSPO, PRKCSH, ENO1, CKS2, DDX17, ACTB, SYNCRIP, CSNK1E, GPX4,
MRPL51, DHCR24, PSMD7, SPCS1, NDUFB9, MRPL3, HSD17B10, HMGN1, VDAC3, GPI, COX7A2P2, NOP53, CTNND1, ERGIC3, RPL22, PPP4C, SSBP1, CA2, RPL4, ODC1, TMED2, NDUFA1, RPL24, NDUFA7, RPLP0P6,
HNRNPCL1, TRIM28, HADHA, DYNLRB1, RPL7A, NUDT3, CAPNS1, TAGLN2, RPL36, CDK4, PTGES3, COX7C, RUVBL1, RPS17, IARS1, HSP90AA4P, PKM, SLC25A1, GHITM, PRC1, BSG, SOD1, TPI1, ATP6V1G2, ST13P4,
COPS9, PCBP1, CCNG1, AMD1, TALDO1, PRDX2, RPL23, H3-3A, ANP32CP, EDF1, YWHAE, PPM1G, RPS3, SRSF9, FUS, RPS15A, CCT8, CHCHD2P9, RPL10A, UBC, ARF1, PSMA1, ATP5F1B, SF1, NAXE,
APLP2, HNRNPCL4, VDAC1, FTL, RUVBL2, SRSF1, H3-5, HNRNPUL1, RPS2, CHCHD2, ATP5MF, RPL26, RPL32, MRPL33, EIF3A, PRPF19, PTTG2, YWHAH, SF3B2, MORF4L2, AP2S1, ATP5F1D, PRDX1, TCP1, PTTG1,
NASP, EIF1, GUK1, BCAP31, POLE3, CHCHD10, TMEM14C, DAZAP1, SRSF3, YARS1, MTHFD2, PGAM4, CS, RCC1, EIF4A3, MORF4L1, HSBP1, NPM3, COPZ1, GNAS, EIF1AX, UBE2S, SNRPE, RPL15, COPS6,
RPL14, HSP90AA1, NPM1, WDR77, DDX5, PHB1, MDH1, ARL6IP1, SIGMAR1, APH1A, ACLY, ATP5F1C, DAD1, TMBIM6, FKBP1C, NDUFS8, DHFR, ATP5MJ, APRT, MRFAP1, CTNNB1, CDKN2A, RTRAF, MRPL4, PFDN6,
MRPL14, EIF1AY, RPS14, EEF1A1P5, KHDRBS1, GMNN, PSAP, NACA, HSPA4, COX7B, MCM3, LDHB, RPN1, CLTA, DDX39A, BANF1, HSP90B1, SNRPB, PEDS1, ST13, DDOST, COX5B, ASNS, DNPH1, DNAJA1,
HNRNPC, SLBP, ANAPC5, PSMA7, ANXA5, RPL29, CDC20, RPS6, RBBP7, EIF3I, SCD, DKC1, APEX1, ARHGDIA, MRPL28, FDFT1, KPNA2, PRICKLE4, INSIG1, PGRMC1, PTTG3P, GABARAP, MAD2L1, RPS21, STUB1,
CCT4, NDUFB6, RPL21, HDGF, PSMA2, NAP1L1, CCT6A, RPLP1, TXN, SSNA1, PUF60, HNRNPM, NT5DC2, GLRX3, EIF3M, CBS, NDUFAB1, PPP1R14B, NDUFB4, SLC25A5, LDHA, AKR1B1, ERH, TUBA1B, U2AF1,
ATP6V0B, VCP, PCBP2, ATP6V1F, HSPA5, PTMS, SLC25A39, ATP5IF1, GINS2, KDELR1, CDC37, B2M, RAB5IF, TOMM40, WDR83OS, HAX1, RPL8, HNRNPDL, PCNA, PRMT5, MRPL41, GLO1, SNX5, MAZ, CLNS1A,
DBI, HNRNPA1L3, PTBP1, PDHB, POP7, EIF2S3, TMA7B, CNBP, TMEM14EP, ARF5, RPS25, MRPS7, PRDX3, TMSB10, BRD2, PRDX5, CCT5, SETSIP, ATP5PB, IMPDH2, EIF3C, CDC42, SLC1A5, RPS26P11, RBMX,
SNU13, RPL35A, RPL13A, DYNLT1, DDB1, RBM3, RPL26L1, SLC25A3, MACROH2A1, RPL27A, RNPS1, RPS4X, HMGB1, PGK1, CSTB, EMD, UQCRC1, SNRPGP15, RPLP0, ATP5PO, MDK, ENSA, OAT, KARS1, HSP90AB3P,
SRSF11, HNRNPA2B1, PRDX4, ELOB, ATP5MC3, EEF2, CUTA, HNRNPR, AHCY, VIM, DEGS1, FKBP1A, HNRNPK, ILF2, PPDPF, RSL24D1, AHSA1, TARS1, NDUFA12, IMP3, TUBB, ATP5F1A, TOMM20, GADD45GIP1, JTB,
SEC61G, SSRP1, PPP2R1A, CCT3, EIF3L, SNRPD2, CKB, GANAB, FKBP8, BZW1, HMGA1, SERBP1, RPS11, MYL6, ATP1A1, PYGL, CANX, UBE2T, TMED9, HSP90AB1, RPL36A, PDIA3, EIF2S3B, HSPA9, NDUFB2,
RPS9, PLK1, TUBB4B, RRM1, COPE, POLR3K, TAF15, NDUFV1, NME1, DDX21, CSDE1, HACD3, HMGB2, EWSR1, COX6B1, XRCC5, RAC3, SNRPA1, TMA7, SUPT16H, RPS24, DSTN, PRELID1, TKT, ATP5MC2,
TOMM5, APP, ADRM1, PARK7, EEF1A1, RPL7, UQCRH, EIF4A1, YWHAZ, PPIB, PPIF, PET100, IPO5, RPL18, NGRN, MRPL37, ADSL, GTF3A, NT5C3B, KHSRP, CD99, CALR, MYBL2, ARPC2, UBL5

Gene set: PMC6922470-pcbi.1007204.s015.xlsx-HEK293-Dataset S4 - HEK-293 100K COMICS Run Columns Are At 1K Iteration Resolution EPHA3
Study: PMC6922470
